# Nucleoside kinases (NUK)

Organism: Drosophila melanogaster
Source: FlyBase gene groups

Members (6):
- Adk1 (Adenosine kinase 1)
- Adk2 (Adenosine kinase 2)
- dnk (deoxyribonucleoside kinase)
- l(2)k01209 (lethal (2) k01209)
- Uck (Uridine-cytidine kinase)
- Adk3 (Adenosine kinase 3)

Identifier: FBgg0001259
Parent terms: subgroup of Nucleobase-containing compound kinases (NUBCK)
